Organism: Homo sapiens
Source: ChEA3 tissue library, other lower GI
Content: genes co-expressed with the factor in samples of this tissue

Co-expressed genes (300):
PRRX1, STS, EDA2R, MOSPD1, NR2F2, WNT5A, MBNL2, ANTXR1, HOXD10, RP11-111F5.2, KDELR3, FAP, PCDHGA11, TEAD1, SEPTIN11, PPM1AP1, PHTF2, LOX, FRMD6, NALF1, ACVR1, PDE7B, MINAR1, ZMAT3, KIF26B,
LPCAT2, XPOT, LRCH2, PXK, PCDHGA7, SRP68P3, S1PR3, SOCS5, FOXL2NB, AC012065.5, C1QTNF7, ALDH1L2, ERMP1, RECK, PCDHGB1, BAG2, SERINC4, SRPX2, PCDHGA2, PWWP3B, NT5E, PDCD1LG2, RP5-878I13.2, SEMA5A, GPNMB,
SNAI2, TSLIG3A, VAX2, BDKRB2, CSMD2, FNDC3A, PCDHGA9, MTND4P14, DYRK3, SYPL2, RP11-598P20.3, LPAR1, CUL4B, FAM171B, DDR2, ZKSCAN8, PLPPR4, SLC2A10, DIRC1, RAB23, PCDHGB7, GJA3, ADRA1D, ASAP1, MMGT1,
PCDHGA4, LRP12, GPR137B, WASF3, RND3, PDGFC, PCDHGB2, MTMR2, HOXA13, TMEM39A, SETD7, PCDHGA12, COX7CP1, DSEL, PCDHGA3, GS1-184P14.2, HTR2B, SPOCK1, LTBP2, RP11-730A19.9, BICC1, C11orf87, CDK2AP1, MAP1LC3B, SPART,
ADAM12, SPIRE1, VGLL3, NIPAL2, FBXL7, LAMA1, DUSP7, AHRR, VEGFC, RP11-339B21.8, OXTR, UBASH3B, PTGFR, EHD3, PRKCA, OTULINL, RP11-100G15.7, ITGAV, CTA-253N17.1, PEAR1, PDGFD, C21orf140, GOLGA7, RNF182, DRAM1,
PCDHGB5, SPATA31H1, ANGPT1, TRIM5, CALU, TMEM26, IRX2, STX2, ELOVL5, PATE2, RBM24, IKBIP, UBLCP1, SPMAP2L, CAP2, CD109, MSANTD3, THBS2, CD274, SYT11, IRS1, KLF17P2, CHN1, DKK3, PRRG1,
QPCT, MBTPS2, RHBDD1, CALD1, TWSG1, PCDHGB3, TAF9B, RAI14, CLIC4, BACE1, SLC7A11, PLBD2, LOXL2, GLIS1, MKX, RP11-792A8.3, C14orf132, PRR16, FMN2, UBQLN2, SCN8A, CDK19, PRNP, FIGN, RPS26P15,
IRX2-DT, SLAIN2, HCN2, TIMP2, ZNF449, ZSWIM5P1, DCBLD2, CNNM1, PSG5, ULBP2, TPM4, CTD-2010I16.1, PCYOX1, MDFIC, FGF7, LYARP1, DCTN4, SERINC3, JAZF1, HACD4, LATS2, KCND2, F3, MAMLD1, GLRB,
TRAM2, ZNF281, FKTN, NAP1L5, SPOCD1, RHOQ, F2R, FGF2, RP11-561C5.7, PLSCR4, NID1, ANKRD28, RPLP1P13, MTND3P22, ADAM9, ATMIN, POLR2M, C5orf22, BPGM, FKBP14, TSPAN5, FOXJ2, RP11-114F3.5, MAGOH3P, RBMS1,
CYP2F2P, RP5-1142J19.2, AJAP1, SLC36A4, NPM1P40, DIPK1A, CTD-2165H16.3, MASP1, MTATP6P11, CFAP97, GPR75, AC016753.1, LAPTM4A, KCTD7, CLMP, COPS8, MORF4L2, TMEM185B, AXL, SHC3, ZNF365, DSTNP1, GSK3B, OSTM1, OR2S1P,
CCDC85A, RIMOC1, ZEB1, DUX4, MYO5A, WNK1, RP11-269G24.7, RP11-548H18.2, LAMP2, PCDHGA10, RP11-529A4.7, MAP4K5, INSYN2B, ELOVL4, TMEM263, FOXE1, DUSP10, PIGK, TNFSF4, CHAMP1, HLA-U, AC004231.7, AC004057.1, MTCO3P39, RASL11B,
GULP1, SLC39A6, RP11-686D22.3, WDR47, RP11-589M4.4, SGCB, CREB3L2, AC005154.8, TSHZ1, PSMD5, TBX3, RP11-468H14.1, UST, OGFRL1, FZD6, GNAQ, TMEM47, GJA1, MICU3, KIFBP, PSD3, ZBTB21, FAM43A, CD44, SEC63

Transcription factor: TFAP2C (transcription factor AP-2 gamma)
